ZNF117 (zinc finger protein 117)
Homo sapiens, ChEA3 tissue library, pancreas

Content: genes co-expressed with the factor in samples of this tissue

Co-expressed genes (300):
VMP1, ERV3-1, GCNT1P3, AC007327.6, CYP2B7P, ZNF587, C1QBPP2, AC004985.12, DNASE1, IGFL1P1, BASP1P1, LLNLF-173C4.2, CDH26, SIRAL2, GPR132, DMP1, NTN5, ANKRD18CP, CSAD, TNNT3, HMGN1P16, TOP6BL, OR7E128P, IQCF6, EXD3,
PCDHB9, CEP295NL, XCL1, BOLL, STAT2, PLA2G4B, CDK18, FAM157A, TNNI2, RP11-676B18.2, AC090954.5, XAF1, CYTH2, TMEM44, DNAAF9, AC004951.5, C5AR1, AGAP4, LPAR6, STAT6, LTB4R, RGS12, DRD4, SPDYE10, AC009310.1,
RP3-449O17.1, NUS1P2, RP11-460N20.7, LLNLF-173C4.1, RP11-572H4.1, ZNF154, RPS14P4, RP11-449J3.3, PPP1R13L, SH3GL1P3, CCDC146, CTD-2533G20.1, OR5M6P, ABCD4, TTC3P1, RP11-270F18.2, PMS2P9, CYP2A6, ACTG1P10, SPDYE11, ZNF415P1, DGKH, IKBKB, CABP4, MINDY2,
ANKZF1, RAB11FIP1P1, SPDYE9, PAPLN, AGAP12P, SPDYE1, AADACL2, CCT4P2, ATRX, GRM2, PRSS50, RP11-80I15.1, SLC71A3P, AC133965.1, LPIN3, PCDHGA1, ZNF233, POLR2J3, ATG4B, RP11-175B9.2, FAM156B, DCAF5, N4BP2L2, TMEM106A, NTF4,
SH2D3A, CTC-471F3.5, TRIM52, RPS20P33, AC092170.1, TMC4, ANKRD36, AC005086.2, ADM5, SPDYE16, TBC1D3L, ACIN1, TMEM91, NUTM2G, OBSCN, AC004824.1, AC004824.2, SRRM5, OR11N1P, POU5F1, FUT6, ZNF814, LMBR1L, EHMT1, AC006116.20,
KMT5C, SLC23A3, SLC25A29, TRIM56, GABRE, KCP, TH, GCC2, SALL4, SPDYE5, RP11-554D15.2, CHCHD2P11, ANKRD13D, PLXNA3, CTD-2583A14.11, NEB, RBM41, ZNF518A, HOOK2, ZNF224, SCAF11, HSF4, RPL29P19, KAT2A, ENGASE,
CCDC200, OR5BH1P, CCNL2, ZNF785, RTEL1-TNFRSF6B, SYT15, CCDC34P1, RPS3AP34, TEP1, ABCA7, RDH13, NBPF15, TMEM198B, RABL2A, VWA5B1, SPDYE3, RRN3P3, RP11-309L24.4, IRF3, KHDC4, DUOX1, KCNJ14, ASAP3, CDK3, ASS1P2,
RP11-157K17.5, AC093162.5, CYP2D6, SP140L, GTF3AP5, ZNF83, ZNF69, AGAP9, AGAP10P, L3MBTL1, DNAJB13, CAPN3, RBM5, CCDC57, BAZ2B, RPSAP52, ANKRD10, AC092933.4, ZFC3H1, DOC2GP, AHSA2P, PLEKHG3, ARFGAP1, RP11-460E7.9, TBC1D17,
TRPV1, SYNE2, MRI1, NAGK, DIP2A, NBPF25P, HIF3A, LLNLF-176F2.1, LTBP4, PI4KAP2, PLEKHM1P1, TRPM4, EGFL8, GSDMB, PLEKHH2, ELMOD3, ZNF440, NPIPB5, AC009060.1, ZNF266, AKAP9, RPS12P26, ZNF605, CROCCP3, LUC7L,
MROH7, DTX2P1, SH3BP2, MZF1, OR5M11, MTCO2P22, RNF213, H2BW1, ANKRD36B, PHYKPL, C1RL, LCAT, SYTL1, KCNK6, TNFRSF25, CARD14, RECQL5, CALCOCO1, CICP14, FARP1, AC093826.1, RIF1, LRRC37A2, KCNA7, AP1G2,
GNB1L, RP11-252A24.2, PNCK, RFTN2, RP11-229P13.2, GOLGB1, RP11-34P13.15, PYROXD2, ARL17B, CAPNS1P1, SPAG17, SLC27A1, NBPF11, RESF1, RP11-206L10.2, ZNF713, DOCK6, TSHZ2, JMJD7-PLA2G4B, ANKRD36C, RABL2B, AC009237.8, CCT6A3P, BMS1P1, AL691477.1,
INTS3, ANAPC2, GABPB2, WASH6P, PTK6, AGAP5, DENND6B, CTB-159G17.3, RP11-749H20.3, CGB7, IFITM10, CFAP44, SIN3B, MICALL2, FAM231D, HMBOX1, PLEKHH1, PNPLA7, ZSCAN30, TRIM38, WASH2P, CFLAR, SCAND2P, MAPK8IP3, IFNE
